Organism: Saccharomyces cerevisiae S288C
Source: Saccharomyces Genome Database phenotype annotations

Genes whose perturbation gives this phenotype (1):
- ZWF1 (glucose-6-phosphate dehydrogenase): null, classical genetics PMID:30240188

Phenotype: chemical compound accumulation: decreased (D-ribitol 5-phosphate)
Parent terms: is a chemical compound accumulation: decreased
